Organism: Homo sapiens
Source: Enrichr library Orphanet Augmented 2021
Set type: genes associated with a disease
Resource: http://www.orphadata.org/

Genes (101):
- A2M (alpha-2-macroglobulin)
- ABCA8 (ATP binding cassette subfamily A member 8)
- ACSM5 (acyl-CoA synthetase medium chain family member 5)
- ADHFE1 (alcohol dehydrogenase iron containing 1)
- AGT (angiotensinogen)
- AMY2B (amylase alpha 2B)
- ANGPTL1 (angiopoietin like 1)
- ARR3 (arrestin 3)
- ATP1A2 (ATPase Na+/K+ transporting subunit alpha 2)
- ATP2B2 (ATPase plasma membrane Ca2+ transporting 2)
- BEST1 (bestrophin 1)
- BSPH1 (binder of sperm protein homolog 1)
- CABP2 (calcium binding protein 2)
- CAPN3 (calpain 3)
- CASQ1 (calsequestrin 1)
- CELF6 (CUGBP Elav-like family member 6)
- COL5A3 (collagen type V alpha 3 chain)
- COX7A1 (cytochrome c oxidase subunit 7A1)
- CPLX4 (complexin 4)
- CPNE6 (copine 6)
- CRY2 (cryptochrome circadian regulator 2)
- CRYAA (crystallin alpha A)
- CTXND1 (cortexin domain containing 1)
- CYP27A1 (cytochrome P450 family 27 subfamily A member 1)
- DEFB119 (defensin beta 119)
- DIPK1C (divergent protein kinase domain 1C)
- ELSPBP1 (epididymal sperm binding protein 1)
- EZH1 (enhancer of zeste 1 polycomb repressive complex 2 subunit)
- FABP12 (fatty acid binding protein 12)
- FAIM2 (Fas apoptotic inhibitory molecule 2)
- FAM107A (family with sequence similarity 107 member A)
- FXYD1 (FXYD domain containing ion transport regulator 1)
- GABRR3 (gamma-aminobutyric acid type A receptor subunit rho3)
- GALNT15 (polypeptide N-acetylgalactosaminyltransferase 15)
- GDF10 (growth differentiation factor 10)
- GNAT1 (G protein subunit alpha transducin 1)
- GNL2P1 (G protein nucleolar 2 pseudogene 1)
- GSTM2 (glutathione S-transferase mu 2)
- GSTM5 (glutathione S-transferase mu 5)
- GUCA1A (guanylate cyclase activator 1A)
- GUCA1C (guanylate cyclase activator 1C)
- H1-9P (H1.9 linker histone, pseudogene)
- HCN1 (hyperpolarization activated cyclic nucleotide gated potassium channel 1)
- HEPN1 (hepatocellular carcinoma, down-regulated 1)
- HHATL (hedgehog acyltransferase like)
- IFFO1 (intermediate filament family orphan 1)
- IMPG2 (interphotoreceptor matrix proteoglycan 2)
- KCNB1 (potassium voltage-gated channel subfamily B member 1)
- KIAA1614 (KIAA1614)
- LACTBL1 (lactamase beta like 1)
- LCNL1 (lipocalin like 1)
- LGI4 (leucine rich repeat LGI family member 4)
- LRIT1 (leucine rich repeat, Ig-like and transmembrane domains 1)
- LRIT2 (leucine rich repeat, Ig-like and transmembrane domains 2)
- NKAPL (NFKB activating protein like)
- NPVF (neuropeptide VF precursor)
- NXNL1 (nucleoredoxin like 1)
- OPN1LW (opsin 1, long wave sensitive)
- OPN1MW (opsin 1, medium wave sensitive)
- OPN1MW2 (opsin 1, medium wave sensitive 2)
- OPN1MW3 (opsin 1, medium wave sensitive 3)
- OPN4 (opsin 4)
- OR6B3 (olfactory receptor family 6 subfamily B member 3)
- PCARE (photoreceptor cilium actin regulator)
- PDC (phosducin)
- PDE6H (phosphodiesterase 6H)
- PDZPH1P (PDZ and pleckstrin homology domains 1, pseudogene)
- PLA2G4C (phospholipase A2 group IVC)
- PLA2G5 (phospholipase A2 group V)
- PLXDC1 (plexin domain containing 1)
- PRCD (photoreceptor disc component)
- PRELP (proline and arginine rich end leucine rich repeat protein)
- PRPH2 (peripherin 2)
- PTGDS (prostaglandin D2 synthase)
- RASSF4 (Ras association domain family member 4)
- RAX2 (retina and anterior neural fold homeobox 2)
- RBP3 (retinol binding protein 3)
- RCVRN (recoverin)
- RDH5 (retinol dehydrogenase 5)
- RDH8 (retinol dehydrogenase 8)
- RGN (regucalcin)
- RGR (retinal G protein coupled receptor)
- RHO (rhodopsin)
- RLBP1 (retinaldehyde binding protein 1)
- RS1 (retinoschisin 1)
- RXRG (retinoid X receptor gamma)
- SAMD7 (sterile alpha motif domain containing 7)
- SEPTIN4 (septin 4)
- SERPINF1 (serpin family F member 1)
- SGCD (sarcoglycan delta)
- SGIP1 (SH3GL interacting endocytic adaptor 1)
- SLC1A7 (solute carrier family 1 member 7)
- SLC39A12 (solute carrier family 39 member 12)
- SLC6A1 (solute carrier family 6 member 1)
- SLITRK2 (SLIT and NTRK like family member 2)
- SV2B (synaptic vesicle glycoprotein 2B)
- TF (transferrin)
- TRPM1 (transient receptor potential cation channel subfamily M member 1)
- UBAP1L (ubiquitin associated protein 1 like)
- VSX2 (visual system homeobox 2)
- ZPBP (zona pellucida binding protein)

Set: Retinitis punctata albescens ORPHA:52427
